Organism: Homo sapiens
Source: Harmonizome dataset Pathway Commons Protein-Protein Interactions
Set type: interacting protein
Association: protein-protein associations from low-throughput or high-throughput protein-protein interaction data
Measurement: association by data aggregation

Genes (537):
RPL7A, CDK3, SNRNP200, PKP3, ATM, KIF27, NBN, NCAPH, HSPA8, ORC3, CPSF2, U2AF2, EPS8L2, CDC23, HNRNPA1, HSPB1, HNRNPA2B1, COPG1, HNRNPH1, CDK12, ABCF3, CLP1, MYO15B, SRSF6, ADNP,
EXOC2, RBM39, FERMT1, MDN1, AURKB, PRPF40A, XRN2, SMC1A, RPS6KB2, SMARCC2, CDKN2AIP, SEC31B, PSMC1, PLRG1, BABAM1, NSF, DYNC1H1, EXOSC10, FUS, NCOR1, NCOR2, DRG1, LRRC40, LRWD1, DCTN1,
XRCC6, YBX3, AHNAK, NONO, BUB1, PIK3R4, NUF2, PPP1CA, ANXA7, PAK1, SMARCB1, EIF3E, PNN, AURKA, CSTF3, MAP2K2, TUBGCP3, SF3A3, RUVBL2, TAF1, DNM2, EXOC4, SRSF7, RPL36, PUF60,
CSE1L, EEFSEC, SFPQ, EXOC7, TUFM, TIAL1, MLKL, CDC27, SRSF11, PRKDC, SPTAN1, INTS12, SUMO2, MYH9, GTF3C3, ACTR1A, DNM1L, BCLAF1, RCOR1, AFG2B, RBM45, SMC3, RACGAP1, HNRNPAB, NUP37,
AP1B1, SND1, BUB3, DDX19B, TMPO, CPSF1, BCAS2, CAPG, CCT6A, OLA1, CAPZA1, CCNB1, CHERP, HNRNPM, CSK, POLR1C, SRP19, SMARCD1, SYNCRIP, PFKM, RPS25, PLK1, ZNF326, CTTN, RAD50,
SMCHD1, EIF2S1, DDX42, IPO9, FUBP1, RPS14, PUM2, BRD8, TRIP13, SMARCA2, TUBB4B, CDC73, INTS13, CHD4, EHD1, NFIC, SRRM2, EBNA1BP2, DHX8, CCT7, HNRNPA0, PBRM1, RIF1, DOCK2, DDX3X,
SHROOM3, DDX17, CPNE3, YY1, CDK1, U2AF1, EXOC3, ACIN1, GSDME, EFTUD2, SRP68, TCP1, GATAD2A, PSMC2, LUC7L2, HNF4A, UBA5, PCF11, AQR, KHDRBS1, MAD1L1, CAND1, SMARCAD1, PSMC6, SETX,
POGZ, DIAPH1, SNRPB2, AP3B1, RPS18, DNAJA1, HNRNPF, SF3A1, CCT8, WIZ, SUGT1, CPSF4, DSP, PSMD3, BTAF1, GTF3C2, TRIM28, G3BP2, IPO5, PAK4, RPL31, PELP1, MAP2K3, UPF2, GATAD2B,
CPSF7, UBE2Q1, RING1, ETF1, COPG2, TARDBP, DNAJC13, MAP2K7, CCT4, BZW1, THOC1, CTNNA1, RBM4, WDR5, LIMS1, RPL4, SMC2, IK, CPSF3, SRP54, TBL1XR1, HNRNPR, GTF3C4, PDLIM7, RANBP2,
RBM17, KPNB1, RAD18, CHD1L, RBM14, CDC5L, TUBB1, SF3B1, EIF3H, PSMC5, EIF2S2, NACC1, NR2F2, THAP1, NUP155, DDX19A, NR2C2, RBMX, APBB1IP, RFC5, KIF2C, NR2F6, HDAC2, BCL7C, ANAPC1,
SRSF3, PSMD12, CDC16, CCT5, STAG1, COPA, CNOT1, RPL13, GTF3C1, NUDC, NOLC1, COPB2, HNRNPD, CCT2, SNRNP40, SF3B2, DDX5, ACTB, MORF4L1, MYC, TRUB1, PARVA, HNRNPC, OXSR1, DOCK1,
MVP, DPF2, ZNF638, UBE2M, ARHGEF1, RFC2, TLN1, SF3B3, GTPBP4, BUB1B, NTMT1, IQGAP1, PRKAG1, SEPTIN9, EXOSC6, KIF4A, SEC23B, NCAPD2, FASN, EIF3G, MLH1, GSPT1, AFG2A, SEH1L, SPTBN1,
DDX23, RUVBL1, SHOC2, RPL12, EHD4, DDX39B, PSMC4, HNRNPA3, NCAPG, XPO6, ILF3, SF3B4, TAOK1, SEPTIN7, NUCLEOLIN, CDK9, PSMD11, SMN2, TOX4, PSMD1, ORC2, ARID1A, THOC2, CHEK1, ABCF1,
DDX39A, HSPA12A, SMARCA5, RPL8, PSMC3, HDAC1, SMARCE1, RBBP7, EXOC5, MORF4L2, PAXIP1, PFKP, HSP90AB1, SMARCC1, PARP4, KDM1A, KPNA1, API5, UBC, SNRPD3, EPPK1, ATRX, PLEC, PABPN1, TUBB,
ELAVL1, UBE2N, DHX15, RFC4, DHX9, HSP90B1, PDCD6IP, EIF4G2, MTA2, EEF1A1, SRSF5, TWF1, VPS33B, TRIP12, ILF2, ARHGEF2, ATR, LMNA, RFC3, HNRNPK, MRE11, RPLP0, DDX21, RALY, SCYL2,
SQSTM1, HDLBP, SNUPN, RAD21, KTI12, POLD1, RTCB, WDR18, SYMPK, ANLN, BRIX1, HSPD1, GCN1, ARAP1, HIP1R, SRRM1, RPL19, FANCI, CHD7, PABPC1, HSPA5, RPL3, NIBAN2, DCTN2, EIF4A1,
VRK1, TUBB3, DIDO1, COPS6, POLR2A, NSUN5, TAF9, TTK, PPP2R1A, RANGAP1, RPS6KA4, RPL22, POLR2E, KMT2D, RPS3, INTS1, DDX1, EIF5B, PSMD13, PTBP1, ETV6, EXOC1, FHOD1, RBM15, PRPF19,
CCT3, TUBA3E, GTF2I, PRPF6, TRAP1, SNRNP70, ENAH, DMAP1, MAGED2, THRAP3, GNA14, SRSF2, CUL3, PPP2R1B, MATR3, FEN1, MED4, HBS1L, RAE1, MAX, HTATSF1, CUL1, UPF1, COPS5, ARF5,
DEPDC7, SRP72, USP48, ROCK2, U2SURP, DYNC1LI2, RBBP5, PSMD2, EIF2S3, SART1, SRSF1, CHD8, GEMIN4, DIAPH3, EIF3I, NIPBL, TUBA4A, WDR33, DDX46, CCNT1, PCBP2, ARFGEF2, KPNA2, RPL23A, UCHL5,
HNRNPU, NELFB, COPS3, LDLRAP1, UNC45A, PKN2, SMC4, HIRA, MSH6, MBD3, RPS19, DDX41, CHD3, ACTL6A, NUP153, PHGDH, TAF12, SNW1, ARCN1, BLM, RNF2, BZW2, HELLS, KIFBP, ACTR2,
VIM, TUBGCP2, PARVB, PICALM, VASP, NELFCD, ILK, EIF4A3, PURA, CKAP5, RIOK1, LRRC47, TUBG1, FYTTD1, FIP1L1, TSG101, RBM10, PWP1, INTS3, YTHDC2, HLTF, ARF4, WAPL, UBL4A, SUPV3L1,
PRPF8, HSP90AA1, KIF21A, COPB1, NDC80, GULP1, KIF11, MSH2, USP39, BAZ1A, EIF3L, POLE

Set: METTL13
methyltransferase like 13.  (NCBI Entrez Gene Database, 51603)
Link: http://www.ncbi.nlm.nih.gov/gene/51603
